Organism: Homo sapiens
Source: Rat Genome Database disease ontology annotations
Evidence codes: IAGP association of genotype and phenotype

Genes annotated directly (1):
- EXOC8 (exocyst complex component 8): IAGP from ClinVar; IAGP from OMIM; IAGP from ClinVar PMID:25741868

Disease: NEURODEVELOPMENTAL DISORDER WITH MICROCEPHALY, SEIZURES, AND BRAIN ATROPHY
An autosomal recessive disorder characterized by severe global developmental delay, developmental regression with loss of milestones, severe microcephaly, and brain abnormalities, primarily cerebral atrophy and hypoplasia of the corpus callosum. Affected individuals develop seizures in the first year of life; eventually they are unable to sit, feed, or communicate, and may be unresponsive to stimuli.
Identifier: DOID:9007897
Synonyms: EXOC8-RELATED CONDITION; NEDMISB
Parent terms: is a microcephaly; is a epilepsy; is a Neurodevelopmental Disorders; is a Atrophy
